# Premature Aging

Organism: Mus musculus
Source: Rat Genome Database disease ontology annotations
Evidence codes: IEP expression pattern; IMP mutant phenotype; ISO sequence orthology

Changes in the organism associated with senescence, occurring at an accelerated rate.

Genes annotated directly (35):
- Bub3 (BUB3 mitotic checkpoint protein): IMP PMID:16476774
- Efemp1 (epidermal growth factor-containing fibulin-like extracellular matrix protein 1): IMP PMID:17872905
- Ext1 (exostosin glycosyltransferase 1): ISO PMID:22339633
- Mapt (microtubule-associated protein tau): IEP PMID:16171847
- Apol8 (apolipoprotein L 8): ISO PMID:31466081
- Htra2 (HtrA serine peptidase 2): IMP PMID:22976834
- Fgf23 (fibroblast growth factor 23): IEP PMID:19500727; IMP PMID:18729070
- Polg (polymerase (DNA directed), gamma): IMP PMID:15164064
- Igf1r (insulin-like growth factor I receptor): IEP PMID:19500727
- Wrn (Werner syndrome RecQ like helicase): ISO from CTD PMID:21267443
- Bmal1 (basic helix-loop-helix ARNT like 1): IMP PMID:16847346
- Kl (klotho): IMP PMID:9363890; ISO from CTD PMID:25550330
- Foxo1 (forkhead box O1): IEP PMID:23673876
- Bcl2 (B cell leukemia/lymphoma 2): treatment, IEP PMID:21359432
- Ercc6 (excision repair cross-complementing rodent repair deficiency, complementation group 6): ISO from CTD PMID:25440059
- Nudt1 (nudix hydrolase 1): IEP PMID:21538080
- Arhgap1 (Rho GTPase activating protein 1): IMP PMID:17227869
- App (amyloid beta precursor protein): ISO from CTD PMID:23129026
- Nfe2l2 (nuclear factor, erythroid derived 2, like 2): treatment, IEP PMID:19443193
- Ercc1 (excision repair cross-complementing rodent repair deficiency, complementation group 1): IMP PMID:22323595
- Mdm2 (MDM2 proto-oncogene): IEP PMID:23766372
- Mt1 (metallothionein 1): IEP PMID:18410310
- Trp53 (transformation related protein 53): IEP PMID:19500727
- Hmgb1 (high mobility group box 1): IEP PMID:21828285
- Cwc27 (CWC27 spliceosome-associated protein): ISO PMID:31466081
- Brca1 (breast cancer 1, early onset): IMP PMID:12533509
- Coq7 (demethyl-Q 7): IMP PMID:19478076
- Eif5a2 (eukaryotic translation initiation factor 5A2): ISO PMID:21612665
- Bax (BCL2-associated X protein): treatment, IEP PMID:21359432
- Hells (helicase, lymphoid specific): IMP PMID:15105378
- Cdc14b (CDC14 cell division cycle 14B): IMP PMID:21262768
- Zmpste24 (zinc metallopeptidase, STE24): IMP PMID:19014358
- Cdkn1a (cyclin dependent kinase inhibitor 1A): IEP PMID:23207764
- Gsr (glutathione reductase): IEP PMID:16542809 | treatment, IEP PMID:21903878
- Cdkn2a (cyclin dependent kinase inhibitor 2A): IEP PMID:21108731 | treatment, IEP PMID:23207764

Further genes annotated to more specific terms (29):
Ank3, Banf1, Cisd2, Clrn1, Eef1e1, Eya1, Gh, Glo1, Greb1l, Hif1a, Igf1, Kmt2d, Lmna, Mtx2, Pax1, Pdgfrb, Pold1, Polr3a, Ptpn11, Pycr1, Scn5a, Sirt6, Six1, Six5, Slc25a24,
Sprtn, Sun1, Tfap2a, Vcpip1

Identifier: DOID:9002644
Parent terms: is a Signs and Symptoms; is a Diseases of the Aged
Child terms with annotated genes: Wolfram syndrome 2 (1); branchiootorenal syndrome (10); progeria (17); Werner syndrome (4); Lessel-Kubisch Syndrome (1)
